Organism: Homo sapiens
Source: miEAA, NPInter mature

microRNAs (62):
hsa-miR-19b-1-5p, hsa-miR-876-3p, hsa-miR-1297, hsa-miR-582-3p, hsa-miR-182-3p, hsa-miR-1306-3p, hsa-miR-25-3p, hsa-miR-653-5p, hsa-miR-562, hsa-miR-92a-1-5p, hsa-miR-148b-3p, hsa-miR-509-3p, hsa-miR-517-5p, hsa-miR-629-3p, hsa-miR-448, hsa-miR-3123, hsa-miR-1305, hsa-miR-217-5p, hsa-miR-607, hsa-miR-4314, hsa-miR-373-3p, hsa-miR-3140-3p, hsa-miR-381-3p, hsa-miR-92b-3p, hsa-miR-509-3-5p,
hsa-miR-941, hsa-miR-10b-3p, hsa-miR-33b-3p, hsa-miR-142-3p, hsa-miR-30d-3p, hsa-miR-513a-3p, hsa-miR-300, hsa-miR-19a-3p, hsa-miR-148a-3p, hsa-miR-4311, hsa-miR-33a-3p, hsa-miR-557, hsa-miR-3167, hsa-miR-498-5p, hsa-miR-325, hsa-miR-377-3p, hsa-miR-411-3p, hsa-miR-137-3p, hsa-miR-515-3p, hsa-miR-4325, hsa-miR-26a-2-3p, hsa-miR-19b-2-5p, hsa-miR-32-3p, hsa-miR-556-3p, hsa-miR-367-3p,
hsa-miR-4282, hsa-miR-26b-3p, hsa-miR-4259, hsa-miR-2052, hsa-miR-561-3p, hsa-miR-507, hsa-miR-363-3p, hsa-miR-590-3p, hsa-miR-1233-3p, hsa-miR-519e-3p, hsa-miR-96-3p, hsa-miR-20a-3p

microRNA set: ZNF721
